HNF4
Homo sapiens, Harmonizome dataset MotifMap Predicted Transcription Factor Targets

hepatocyte nuclear factor 4, alpha. The protein encoded by this gene is a nuclear transcription factor which binds DNA as a homodimer. The encoded protein controls the expression of several genes, including hepatocyte nuclear factor 1 alpha, a transcription factor which regulates the expression of several hepatic genes. This gene may play a role in development of the liver, kidney, and intestines. Mutations in this gene have been associated with monogenic autosomal dominant non-insulin-dependent diabetes mellitus type I. Alternative splicing of this gene results in multiple transcript variants encoding several different isoforms. [provided by RefSeq, Apr 2012] (NCBI Entrez Gene Database, 3172)

Set type: transcription factor
Association: target gene-transcription factor associations predicted using known transcription factor binding site motifs
Measurement: association by computational motif search

Genes (2409):
RAB34, PIK3C2A, DCLK1, LIN28A, FAM13C, FKRP, OMP, PCED1B, P2RX2, DNAJB11, SF3B2, LRATD1, RERE, MYH13, NSD2, PITX3, LDLRAP1, ZBTB48, TMX4, MYOM3, BCL2L1, TMCO4, NBEAL2, PLEKHA6, PGM1,
LOC100996669, RUSF1, ZNF691, SPATA32, C1QTNF7, RMST, CCDC141, CXCR5, LPO, GPC5, SLC25A1, ATF3, MIR3973, UBE2M, ACACB, MIR10A, PLCG1, CXCR6, RPRD2, ENO3, CPSF7, ZCCHC24, DNHD1, BOC, SOX2-OT,
ITGA7, LRP1, KALRN, CAP1, SNORD74, DSG1, MIR4707, COPS7B, FOXA1, NDST2, SLC5A2, LINC00609, OSBPL10-AS1, FDPS, TTLL3, AOC2, SPRYD3, CNTROB, RPS6KA1, RPAP1, XPO6, SON, MAP3K7CL, SELENOO, GNAT1,
MT-TA, HOXD10, CHRM4, FLJ40194, KRT42P, CSF3, ADCYAP1, JTB, FHIP1A, MIR3606, SLC6A9, SLC39A1, ERLIN1, AGRP, EMILIN1, PPIP5K1, DENND5A, GTPBP1, SCN5A, ZAP70, SLC26A10P, RYR1, DTHD1, ITGB5, EPS8L3,
PDLIM3, PRDM2, GLS2, KAT7, VWA8, NTNG1, AURKB, THRSP, PDPN, MEX3B, ECH1, ZNF385D, RIPK3, HOXD9, SYCE1, RPL23A, HCRTR1, GGA3, VWA5B2, KLHL17, UCHL1, LRRC3B, LZTS2, NPPA, AIP,
LBP, CHRD, ADPGK-AS1, C22orf31, CPEB3, C2CD3, GARIN6, CREBL2, TXNRD1, KCNH3, SLC35B1, DNAJC17, TMEM74B, LOC100132078, GPATCH11, GJD2, SMARCD2, PARG, SPAG7, SLC2A13, SNX21, TRAPPC4, TSPOAP1, NPTX1, LINC03033,
APBB2, DNAJB2, G6PC1, RNF123, FHDC1, NPPC, CORO1A, ZNHIT2, PRDM8, HPSE2, NFASC, MIR4756, KCTD13, GGT6, MYPOP, KRT19, HACL1, BPI, MAST1, TBC1D10A, MED29, COL17A1, SLCO1C1, ELK4, EPHX3,
CAPN1, CALCA, CNEP1R1, NAT9, SNRNP70, PSTPIP1, AVIL, NOSIP, PLXNC1, LHX9, TMEM208, AAMP, ATL1, MIR211, ROGDI, CNTN2, MIR4505, ANKRD34A, ZMYND15, TSPOAP1-AS1, CASKIN1, BANF2, HNRNPC, CPT1C, SHFL,
EIF2B1, MIR3158-2, TNFAIP1, GRID1, HPCAL4, CSK, MIR631, GJA9, FAM114A1, OTOF, ACP3, SFRP5, SNX17, PXN, NUP210, CDH20, ADD2, PI4KB, MAP7D1, AGO1, LAMB2, MIR4691, PMP22, ALDOA, ZNRF1,
CAMK2D, FZD2, CENPT, QTMAN, SEC31B, ZNF503-AS2, GLB1L, NR1I3, MIR1179, BEND5, NOTUM, ARFGEF2, USH1C, SNX33, MIR196A1, UBE2E3, LOC339807, SULT1B1, PALLD, APOD, SLC25A4, PACS1, HIF3A, IDH2, WSCD1,
C22orf46P, CFAP92, HOXB5, CFAP119, ZNF521, ZNF438, MIR140, IL1RN, TCEA3, STAB2, TAGLN3, MAP4, SNHG28, PSENEN, CHD2, AMT, SEMA4B, SUPT16H, GRHL3, NAALADL1, SRGAP3, RREB1, R3HDM1, SEC14L3, PLCB4,
INKA2, SLC6A13, MIR133A1, ZNF646, EIF4G1, ARL6IP6, THBS3, ACTA2, GPR61, ACVRL1, CLEC12B, PRSS8, TAF10, DYNC1H1, CASZ1, SCARNA10, TMEM79, BUB1B, UBN1, DPH1, TRAPPC1, GMPPB, SNCG, NECTIN1, HOXD11,
NPTN, IL17RC, FER1L5, GPR3, C16orf82, TUBGCP4, MIR3663, CEP128, SLC4A3, PSMB10, AHSG, EMC9, C17orf100, PRR19, SENP3, ADA, EPB41L1, DDX55, RRBP1, LINC00870, ATP8B2, ROBO1, MAP3K13, SLC25A28, MIR148B,
SLC13A2, CORO7, MED8, SNORA59B, CACNB2, TRIM67, WDR83, TBR1, QARS, PFAS, RAB25, TRMT6, TIMM50, CRACD, MAPK3, DMAC2L, ARRB2, LRIT1, LOC100287792, CA7, ARMH1, TIMMDC1, LOC284009, MPP2, LDLRAD4,
KLHDC8B, TCF4, NHSL3, COL8A1, ZFP91-CNTF, ZNF609, C8B, GGT7, TLX1NB, RANBP10, INO80, ELAVL4, LINC00379, RAB11FIP4, CMTM5, RPL38, C20orf144, IPO13, CATSPERZ, SERPINF1, GFRA1, RNFT2, MAN2A2, AKR1A1, SFXN2,
TTI1, MTX1, FTCDNL1, MTA2, RTKN, TGFB1I1, TRIM71, ZEB2, CTRC, BCL9, ALCAM, AUP1, WNT1, STXBP4, SNORD35A, TSHZ1, DAO, ADAMTSL4, CAMKV, NAB2, TRARG1, SNORA30, DNAJC22, UPK1B, ETV3,
ABCB6, PATL1, OXA1L, PCK2, CRK, TMEM132A, NRDC, MIR641, KCNAB1, PACRGL, ATP2B2, DVL1, CABP1, CTRB1, LINC00595, BCL11A, MIR190B, SLC50A1, SNF8, TTC7A, USPL1, AP4B1-AS1, PHF12, METTL1, SLC9A4,
GNAT2, MYF5, PRAM1, NFKBIA, LRRC8B, SPEG, KRTCAP3, EEF1AKMT3, PSMA5, DMKN, CCNL2, FOXG1, BAHD1, FUS, MAIP1, BCO2, MDK, DQX1, LINC00880, LLGL2, SMTN, MIR3127, SERPINA12, ID3, MFAP4,
GPHA2, SFN, CACNA2D3, RBBP6, HS3ST1, ANKFY1, FER1L4, OTOG, FBXL19, ELK3, FGFR2, SOX5, ADCY6, LOC642366, HOMER2, MAPRE2, ATP5MC1, PLCE1, SATB2-AS1, SLC30A6, SLC23A3, FOXR1, BARD1, SNAP25, DBNDD1,
FAM187B, POU2F1, MACROH2A2, BHLHA9, MYRF, ITGA5, IRF2, DPEP2, SRP54, MSL1, INSRR, AA06, LRRC40, OR52Z1, CAPSL, MIR3186, ACSF2, ANKS4B, RAB5B, DEPDC5, MAPK12, FECH, CCDC30, C1QA, TUB,
HOOK1, SNORD66, TBKBP1, XRCC6, TRIM47, PIBF1, MIR4728, DSPP, GMPPA, FLRT1, TTLL4, BMAL1, LINC00548, TMEM54, CALCOCO2, CORO7-PAM16, IZUMO1, ZMYND10, MYO1B, TREX1, CCL3, NKX2-1, ADAM23, POMT2, SDCBP2,
STK36, KRT4, RCN1, CALHM3, LOC339593, PLCD1, SLC24A4, KRT76, EFNA1, HSD17B14, IL34, MRTFB, FAM187A, IL7R, IRF2BP1, ERBB3, DACT3-AS1, ERAL1, SLC2A5, CHRM1, RASSF5, SYCE3, MYLK2, RHOQ, KCTD6,
EN1, ARID5B, SYT11, TMEM102, UBASH3B, CTDSP2, UQCRH, CAMKK2, SYTL1, SYT14, EPHA2, CFLAR, GNAI2, YIF1B, MYO1C, SLC22A17, RABEP2, MINK1, TET3, ARSA, DLX1, CAPN14, DYRK3, HPN-AS1, ABHD14B,
GRIK4, ULK3, HNRNPL, SF3B4, ADAMTS9, GRM2, SIRT2, LDB3, FASLG, SMIM26, FRMD4A, XRRA1, STAT5A, TMEM9B-AS1, MIR548AX, MAP6, SERPINB2, CEP55, MIR379, MAP3K10, CENPB, BEND4, SMG6, DISP2, SGPL1,
L3MBTL1, NBEA, CDIN1, COMMD7, RRAD, MIR22HG, MIR4793, MRPL10, TBX4, MIR129-2, REC8, PDHX, TRPV3, MACO1, RBP2, CRIPT, MIR3158-1, BCL2L2, AP1G2, LAMA5, ARHGAP10, PAX9, ZBTB47, ZNF541, C10orf55,
MXD1, ARHGEF12, HYOU1, CCDC191, IGDCC3, ITGAL, SHBG, GCNT3, NEUROD4, KCNJ16, TTLL9, SLC14A2, HOXD12, GHR, ERLN, DTNA, ISCA2, CACNA1G, POLE, MISFA, CD68, ASTE1, MRTFA, DMBT1, PHF21A,
MIR3646, AQP4-AS1, MBD5, MIR4736, ARVCF, MBD6, DDR2, RETREG3, MCU, PHC2, EPHA4, MST1R, FADS6, MAPK8IP2, FREM2, ACTN1, WSB2, TRIM54, INPPL1, GRAMD1B, COASY, CYP27B1, SP9, ASF1B, SYPL2,
SPRR4, C10orf71, GZMB, LINC01599, ADAM10, ENTREP3, SEMA3F, CD86, MTFP1, PC, RBM23, GLMP, PCSK2, DHRS1, LINC01559, HEATR3, CNNM2, ARHGEF11, CARMIL2, MIR1258, TBX6, YAP1, LINC03122, UXS1, RIMOC1,
LOC100505666, HOXB-AS1, MAP3K6, WDFY3, SNORD43, NMT1, ABCA4, DENND2B, PLPPR1, KIF22, UNC45A, SH3BGRL3, IL24, INPP5B, TRAC, STAT4, LAMTOR2, SCARNA15, SMTNL2, CAB39L, DOK4, CCDC13, MIR921, DDX10, TPGS2,
HIVEP3, UNC5C, PMFBP1, NHLH1, PHF20, BMPR1B, SENP8, PRKCH, SCAF4, NT5C1A, NRXN3, TMEM94, CDC7, OR10Z1, FLJ16124, SLC16A3, BCAR3, LDHD, MIS12, C1QL1, PPM1G, PLA2G4B, MEIS1, KIF21B, ECHDC2,
VAMP8, C1R, PTPRC, MFSD2B, SLC12A4, ATRN, ETV4, PPP6R3, OSBPL7, ANKRD35, PNN, SLC5A11, IGFBP6, PAX2, ST14, VPS16, CD8B, OR10V2P, MIR125B1, LSMEM2, DNAAF10, CAMTA2, MADD, KCNS3, WDR7,
CHEK2, BARHL2, VSX2, ARHGEF15, CHTOP, SFXN5, MIR3605, CCDC3, LMOD1, ZNF821, SLC15A3, MIR9-1HG, GZMK, HMBS, KPNB1, FURIN, MIR5581, UCN2, FCAMR, TMEM200C, LTBP3, SLC39A2, HSD17B12, CDH23, HDGFL3,
ATP13A4, NRBP1, GDNF-AS1, NUDT22, SHISA6, ACY1, PSD, RHOBTB1, CACNG3, OLFM4, IRX3, TIE1, TBC1D30, DAPL1, OVOL3, RBBP4, NGF, NLRP3, TSPAN8, LIMS2, KCTD19, RDH5, ARHGAP23, STX4, LMO4,
NAGS, CACNB1, KIF5C, OGDHL, MIR567, DCUN1D3, NUCB2, DKK3, HSPA12A, TNK2, PITX2, ASGR2, DOC2A, MSI2, UBE4A, DYNLL2, SPRED2, MIR4721, ARMH3, MIR33B, TNNC1, PP2D1, GIT1, C2CD2L, SLC39A5,
LRTM1, ACRBP, NF1, MYL6B, EPHA3, NFIX, TREH, IKZF3, AMPD3, MIR4687, ICAM5, FAM43B, LRRC55, VTN, SLC12A5, RAPGEF3, MIR5047, FAM180B, ADGRB2, NTN5, RHBDF2, GDPD4, HMX3, MIR802, MAP4K2,
PLTP, RBMX, ARK2C, ZHX3, OTX1, RAB39A, ZNRF3-AS1, LOC643355, ADISSP, WNT6, FAM76A, GRIK1, MNMIP1, MRM1, SMARCAD1, CALCOCO1, GYS1, EXOSC7, NPTXR, LBX1, TANC1, TSEN54, EIF2B4, ANKS3, TMEM86A,
LRP4, DUOX1, CTPS1, LRRC7, LINC00578, PLCB3, VASN, MYO15B, NASP, SERGEF, MPP3, BCAT2, MANF, ANAPC15, ZC3H10, POMGNT1, TKFC, NTN1, MPO, C19orf67, NKD1, OTUD7B, IL25, JUP, ZNF423,
TMEM115, DRC12, CADM1, ERCC2, ZBTB32, CASKIN2, PSMD3, SLC38A3, PTOV1-AS1, HOXD4, CERS6, PM20D1, ASPRV1, CDK2, SORL1, NR4A2, HEXA, KIF18B, TASP1, CEBPA, LINC00900, TMEM132E, ZC3H4, CACNA1E, EXOSC10,
AMIGO3, QPCTL, SIAE, ANKS1B, ATP12A, P4HA3, MIR3658, RNASE4, CGRRF1, CDX2, C15orf62, GLB1L2, MIR497, SLC60A1, CCDC28B, ATP2C1, MIR4708, NLK, RPS6KL1, RAPGEF4, B3GAT3, TUG1, EFNA3, PLEKHG3, ZBTB16,
WNT3, EIF2B5, LINC00886, YPEL2, FOXP1, GLS, CSNK2A3, ADK, RPE, POLR2H, STON2, MIR22, TINF2, MACF1, FKBP1A-SDCBP2, FAM131A, MYBPC3, PPP1R3C, RYR3, RNASE1, TGM6, RNASE11, SEZ6, LIN37, MIEN1,
MAPKBP1, USP31, NFATC4, C16orf86, ATP1A1, CDIPTOSP, SNORD81, HNRNPA1, MIDEAS, NXPH4, CDKN3, P3H2, ATXN7, PSMC3, TGM1, FSHR, HRG, RTP1, FERMT3, HIPK4, SELENOM, MAPRE3, NDUFS2, SPN, FCN3,
BPIFB1, MIR3184, F3, NAV3, RNF181, MIR9-3, TMEM40, VAMP5, LOC100130691, HPS1, KDM2A, MARCHF8, HCN3, PARD6A, CACHD1, DOK1, INO80B, RFX4, THRA, BCL2L10, ESRRA, TMEM63A, SNORD42A, MIR381, ATXN2L,
TMEM109, POU5F1, P2RX3, SLC2A4, WDR24, RAB3C, USH2A, DPF2, HECTD3, MIR107, AKAP8L, KPNA6, BAZ2A, ESPNL, ACP2, LRP10, DOCK9, VMP1, INTS11, RORC, CD84, PPM1L, SMPD3, TMEM134, ITPRIPL1,
PLAAT3, IPO4, OVOL1, CAPZA1, APOA2, MYH11, HDAC5, CRHR1, MYL4, TINAGL1, GDF5, ABCC8, XPNPEP1, MELTF, GIT2, HIRIP3, NDRG4, AMIGO1, RNLS, ATP1A2, IGSF9B, KMT5A, AQP2, PSMD2, IHH,
ACVR2A, STAB1, NR1D1, SMIM14, TAMALIN, DNASE1L2, OSR1, IL1RAP, RHBDD3, MYH7B, CHD9, CD63, BLTP2, FBXL8, CDIP1, LRCH3, LOC148696, FAM110D, TTN, EPHB6, KRT17, IGFLR1, TBATA, MAP3K14-AS1, OTUD7A,
PFKP, EML3, ZFP91, RASL11A, LPP, SCN8A, SPOP, FHIP1B, THSD7B, DPF3, PROM2, SRGN, HKDC1, NFIA, USP43, MMP9, SEC24C, OGFOD2, STRC, TRIM6, PLEKHS1, SNORA27, SCHIP1, GSTP1, KIRREL1,
NSMCE4A, PKNOX2, IKZF4, AAK1, SCAMP2, GABPA, MIR4740, PLEKHG6, NKX2-3, CNTD1, AVPI1, PLCB1, CCDC116, RBM24, BMP2K, CCNT2, PFDN5, DCAKD, PPP1R12B, UQCRC1, RNF40, MIR365A, PDIA5, JMJD7, UBE3B,
TM6SF1, BLOC1S1, PARD3B, ARHGAP33, TNRC6B, CABP7, ARFIP1, TRIM2, FLI1, MIR4637, INTS3, TBL3, PAPSS2, NOP2, CHD6, SFXN3, IGF2BP1, LOC200726, CCR9, B4GALT3, SLC6A5, PLCE1-AS1, PDIK1L, GNG2, NUMA1,
KCNC1, MIR4498, SLC25A39, DEFB123, ZFHX2, IRF9, CAMK2N1, ZNF771, TRDC, CORIN, MYZAP, CHST8, ATP13A2, TOX2, KRTAP1-4, KIFC3, FAM110A, NEURL4, KCNJ15, SEC11C, COPS7A, MAGI1, TNP1, BSDC1, PIGR,
HP, NUAK2, SCAP, CCDC9B, ARID1A, HOXC9, KIRREL3, RNF220, LENEP, MIR541, DLG2, CCDC85A, SLC7A10, BGLAP, GRIN2C, LDLRAD3, GDAP1L1, YIF1A, GAD2, NDUFAF2, DLGAP1-AS1, ATP2A1, AIFM3, PRPF40B, SUN2,
TBC1D15, ZNF106, ARID4B, C1S, VPREB3, UPP2, AKT2, PCF11, SLC25A26, SGIP1, ATRIP, TRIM46, ZC3H12C, KLHL35, CGN, LIMCH1, CLPTM1, AP4S1, KIAA1755, RASGRP3, CRNDE, NELL1, WFDC2, PRKAG3, HYPK,
TUBG2, ADAMTS9-AS2, MIR4295, SEBOX, KIAA0894, PPP4R3B, MIR758, CDAN1, LMNA, MYO7B, TAFA1, NGRN, KSR1, CGREF1, OVGP1, SFRP2, CALCB, INPP5K, GFAP, NF2, PAFAH1B3, DCC, LIPE, RPL27A, TRPT1,
KIF26B, SLIRP-OT1, CHKB, UBL7, DDX17, RPS28, COPA, DHRS11, LOC100129046, TCEANC2, PRMT8, FLNB, LPIN3, MYOCD, MYBPH, SNRPB, SETDB1, MIR3940, GNAS, MIR3917, NPY5R, TRAF3IP3, NT5DC2, GRAP2, ADCY4,
KMT2A, CNTN1, MAPKAPK3, SPR, SEMA3B, GALK1, ARHGAP44, NCDN, PIF1, MIR5687, ILF3, LPCAT4, ST3GAL3, EIF3I, RELT, MYO19, MIR615, MARCHF9, GNG3, NXF1, RTEL1-TNFRSF6B, EHD4, TBC1D23, FBXL9P, SRRM1,
GON4L, CXCL13, S100A1, PLSCR3, MPL, LIN52, FOSL2, RNF111, COPZ1, PTPRVP, PRKCD, EWSR1, PANX3, YPEL4, PCK1, RSF1, SRP72, SLC25A11, AMPD2, PRRT3, LINC00309, NDRG2, KRT8, PIK3CA, CEP85,
CCDC71, SWAP70, LOC100652768, MIR208B, FAM178B, PDE4A, CMTM4, ACAP1, LGALS3, SMURF2, ZMYM2, CHPF, LASP1, PANK2, SMAD3, LINC00640, SOX14, B4GALNT3, LRP8, LMF2, NAV1, RDX, SYT1, NICN1, CDH13,
LOC100505978, SERPINH1, CHRNB1, CPXM1, GBF1, RUNX1, KCNH7, AMY2B, TCTA, ELOVL1, DNASE2B, FCGBP, NAV2, ADIG, BBX, KCNJ3, KRT72, SNORD69, PDK2, NTRK1, ALG12, KIF16B, ROBO3, TENT5B, ZMAT5,
SAMD1, CELF4, PPM1J, SHF, IVD, NUP210L, EZH1, AHCYL1, CDKN2C, ERN2, STXBP2, ARHGAP45, CDH11, SH3PXD2A-AS1, MIR5692B, NTM, MARF1, SLC25A35, GULP1, DDX39A, TMCO5B, AXL, MYO18A, ITGA10, KLF5,
RETREG2, NOD2, MPPED1, TXNRD2, PPP2R5B, NISCH, NCAM1, OR52W1, UBAP2L, ZNF385C, SERF2, BPIFB2, RAMP2, PARP6, CSRNP3, GJA4, CSNK1G1, SLC17A8, SLC4A5, SNORA9, TACR2, SHMT2, ADPRM, GOLGA4, DCAF1,
FZD8, MCF2L2, NUTF2, PTPRJ, ZNF513, NIPAL3, ARL6IP4, MMS19, CYP4B1, MXI1, ELL3, ASIC1, PTPRG, DGCR8, SEPTIN1, SLC4A10, TNNI3K, ST6GALNAC3, PHKB, CFAP54, MYO5A, SUFU, ARPP21, SERPINI1, CILP,
PLEKHO1, DUS3L, ZSWIM9, MIR1182, SLC35H1, LOC100505835, MLLT6, VRTN, CDKL1, PCSK7, C1QL4, C1orf167, MIR4732, RSU1, MKNK1, BLCAP, QTRT2, NFYC, LAD1, MPRIP, EVI5L, NCOA5, AAGAB, TRAK1, WBP1,
RNF24, USP39, ZSWIM8, SSTR3, CYB561D1, LOC283070, TGFB3, LHB, FIRRM, DYNC1LI2, DUSP7, TPM3, SUPT5H, CALML4, RND3, ITPKC, FLRT2, MIR10B, SMARCB1, SRRM4, TNFRSF11A, DLG4, PRKCSH, ZNF593, DAPK2,
PPP1R8, AKIP1, FKBP11, CLIP1, RBFOX1, R3HDM2, TCAP, NCSTN, ACOT7, PAK4, GPS2, EXOC3L1, ZMIZ1, MGME1, STX12, MIR4692, CAPN12, SNORD15B, FHOD1, EVX2, EXOC7, RBMS1, INPP5J, ZNF408, NR1H3,
GTPBP3, ADAMTS7, GLYCTK, DEFB118, EMX2, TMCC2, MIR1224, KARS1, GABARAPL1, DVL2, TAX1BP3, UTP25, LIMK2, IMPDH2, RNF31, GOSR2, PLEKHG2, LZTS3, ADGRG1, HEXIM2, ALDH1A3, IGF1R, LOXHD1, B3GNT1, NRN1L,
STYXL2, WDTC1, STARD10, IFT70B, LMO7, BSCL2, REM2, TPCN1, AP2M1, PLEKHO2, TEF, APBB1, HSPG2, COL2A1, RHCG, HELT, IFRD2, B3GAT1, MIR4254, MIR1976, BPTF, LCK, MAN2C1, VKORC1, TNFAIP8L2-SCNM1,
MBD1, SEPTIN4, CYB5R1, ITSN1, MIR208A, PRDX6, LTK, FLOT2, LINC00710, WIF1, FGR, L1CAM, PARP1, MRLN, ENO2, CD244, UNC13D, PRR5L, ACTG2, TSNAXIP1, DRC3, SYNE2, PCYT1A, FIBP, KAZN,
LRFN3, CHD3, IDH3B, SNORD67, GSX2, ADAMTS14, WWP2, GGNBP2, RAD51D, CWC25, CEP164, TMED8, FOSB, RBM5, HSPB2-C11orf52, TMEM106A, CYP4V2, DNER, FITM1, SMTNL1, MAN2B1, CNOT3, MAP4K4, KCTD11, MECR,
DHX30, PDE6B, MYOG, SNORA71C, LZTR1, HYAL3, CALHM1, LRP4-AS1, SNORD8, ADIPOQ, MSTO2P, ANKRD29, CPE, FLII, MICAL2, PNPLA6, NKIRAS2, SNORD38B, UCP3, SPATA25, GDPD5, MIR708, PLEKHH3, SEL1L3, ZNF575,
PPP2R1B, CLSTN3, PRKG1-AS1, SEMA4G, GSDMA, DBI, SP6, DUSP2, MEI1, EML6, HCFC1R1, ATP2B1-AS1, HAMP, HOXB1, SPSB3, RHBDF1, KCTD15, AMBRA1, CASTOR1, TNIK, PLEKHD1, CHRNA10, FGF4, EXOC6B, PROK1,
CCDC102A, FETUB, PLA2G2E, HOXC6, DEXI, STXBP6, MIR5193, PLEKHA7, MIR3193, RARA, EML2, CRIM1, HACL2, DDB1, BTBD19, EPHB2, CYTH2, CACNA1G-AS1, SEZ6L2, SERTAD4, C20orf202, CREB3L4, GARIN4, SHOX2, HSPB2,
LOC100652770, HECTD4, LMBR1L, BICDL1, VASP, FHL3, PTGFR, SUPT6H, CST6, ARL2BP, NTMT2, EME1, MIR5583-2, UBFD1, MYT1, TIMM17A, OBSCN, SPMIP11, AMHR2, TTC17, PSD4, MLF2, FAM216A, ANKZF1, PFKM,
FHOD3, KCNJ2, CHAC1, GREB1L, AATF, EMX1, SCYL1, BPIFA1, ALKBH6, MUC1, MIR1228, TCP11L1, MTHFR, SLC16A5, ACSL5, HLCS, LOXL3, PIK3R6, DNAH1, FAM171A2, DIXDC1, LOC100506713, UCP2, NR4A1, NECTIN4,
CLPX, WDR74, GRB7, LTAP1, DGKZ, VWA3A, S100A8, PABPC4, INO80B-WBP1, RLF, FYRD1, CFAP65, HSPB6, PRSS56, KCNH6, SNORD5, BCKDK, PEPD, ELOVL6, N4BP2, STIL, PDRG1, MIR556, SZRD1, SMARCC2,
PADI3, NEURL2, CRTAC1, GMPR2, CUEDC2, MEX3A, MDGA2, GPX2, GFOD2, MLEC, PBRM1, DNAJC27-AS1, CNRIP1, PPP1R14D, AKAP8, POLL, PPFIBP2, CYB5R2, PRADC1, PLEKHB1, ZDHHC5, E2F8, CROCC, NBR1, MIR1284,
MYF6, ATP13A1, SZT2, APOA5, RAP2A, KDM6B, TP63, EFHD1, PLEKHM1, PCNX2, TAMM41, GLI2, CDH16, PATZ1, LAMA1, ZNF532, ORMDL2, VARS1, BAP1, PAX6-AS1, HNF4A, NFATC3, MED25, DUSP10, SCEL,
ACSBG1, DDB2, IL36R, DZIP1L, SMAP2, MICU1, FAM170A, TTC31, LOC100131626, TIMM10, LOC645949, MAST2, SLC43A2, RNF25, CC2D1A, PTPRF, FBXW4, RASSF4, XYLT2, ELOF1, MGAT5, WDFY4, SAA2, PRSS42P, KCNMB2,
ANXA9, ITIH3, TIMP4, PPFIA3, HDLBP, PCNA-AS1, MIR4314, AFF1, NAV2-AS4, LDB1, ATP6V0A1, HOXB7, DCDC2B, SMDT1, PSMB6, ROBO2, FBXO42, PCID2, ADGRA2, CAMP, NR1H2, FRMD5, HTR1A, H2AX, HNRNPUL1,
UBXN10, XKR7, TRPC4AP, PZP2P, FAM222A-AS1, CLTCL1, ABAT, MEF2A, PDZD7, DHRS3, PPARA, RIMS4, FXR2, OR1F2P, ELF3, MIR4260, COX4I2, VAT1, PGF, SLC27A5, DTNB, FXYD7, BAX, ETFDH, UPB1,
PLD3, YPEL3, TAT, ENTPD3, CDC25B, MYL11, TOE1, SPOCD1, SCRN2, MVP, EFTUD2, CCDC134, MST1, SNORA37, F2, RCCD1, MUSTN1, PEAR1, ECEL1, ANK2, MIR155, NPHS1, TGIF1, VWA1, CEP250,
MYO15A, OGG1, ICAM4, GPRC5C, DLG5, SCTR, UBE2D1, SIX6, KRT35, HADHB, MIR569, SLC25A44, PLCB2, ELMO3, HSPB9, UBE3A, PABPC1L, CMA1, PPM1F, ERC2, ATP4A, PSAP, TRIOBP, COQ8A, VAC14,
MYBPC1, DGKD, RBMS3, APOC3, PROKR1, PEF1, EIF1, C10orf62, NRGN, HINFP, PCIF1, KCNQ4, PDGFB, BCAS3, TMEM116, PPM1M, PLCG2, ATXN7L2, ARHGAP24, PAQR6, YIPF7, KCNA2, NEIL3, SLIT2, UROD,
PRSS54, RHOG, KCNMB3, MAN1C1, MIR329-1, S100A13, THBD, DYRK1B, IQCC, ERGIC3, ZNF335, LOC643711, GPD1, CATSPER4, NHEJ1, SPEM1, ACADVL, TSPAN15, FOXN3-AS2, JAG1, CCNG2, EFEMP2, NAALADL2, PLEKHA5, PRKG1,
CDHR4, ST3GAL4, NPRL2, COL16A1, ADAM33, NLRC5, NPM3, ZSCAN20, RILP, RPRD1B, SEMA5B, CYBC1, ABHD1, OPN4, SIRT7, ASB16, SPATA20, LINC00907, MIR3618, SPPL2A, PLCXD2, RAB13, IGFBP4, CCDC138, MIR30E,
CYP26C1, CDH24, MIR568, FAM204A, ADCK1, DIO2-AS1, CD82, SLC39A13, HOXD-AS2, ACKR5, ADGRL2, TWNK, MRC2, LRRC59, FSD1, EFCAB5, MIR711, PDE6C, MIR4701, GOLGB1, TRAIP, HOXB-AS3, WDR26, TIGAR, LUZP1,
MIF4GD, FBN1, CD276, ORAI3, COL4A3, EHF, ATP6V0D1, STARD3, BROX, AK2, SLC38A12, ZNF827, EDN2, PRICKLE2-AS1, GOSR1, CYP26B1, GPRC5B, IFT172, STK16, IFT122, KLHL20, MAEL, UBXN1, ACVR1B, DVL3,
TMBIM1, TARBP2, ABR, DDRGK1, FOXA3, PER1, SMIM5, RASIP1, P2RX5, FOXN1, SEMA6C, MED15, SMUG1, SLC24A1, PSMF1, ABTB3, VIS1, PINK1, UCN, CTNNBL1, PRLR, HJV, CDHR1, GBE1, LINC00919,
TMCO5A, THADA, MFRP, P2RX1, RHOT2, THAP11, ITGA3, CACNG5, WDR81, ITPR2, LINC00678, TM7SF2, TTLL7, COG4, EFCAB11, HNF1B, TMEM126B, PNLIPRP1, ATXN1L, ART5, L3MBTL2, MAP2K3, ALDOC, POU2F3, RABGGTA,
TAGLN, ADAM11, RCSD1, OXSR1, SYCE2, PSME2, RASL12, ELMO2, ALPI, ITIH1, MIR4492, SPHK1, USP21, DNMT3A, PHLDB1, ARHGEF10L, KIF9, C2orf80, CAV3, MAP2K6, FOXS1, TANK, ABHD4, SERPINB11, FAM186B,
TDRD9, DCTN2, GLIS2, JPH2, MCRS1, DACT1, STAC, SLC12A8, SRSF11, TMEM230, CSF3R, MIR5580, SARM1, MYH6, APOBR, MYH15, TIMM10B, BRCA1, MTMR11, EPAS1, UPK2, CNP, ZNF48, MIR4513, FMO5,
ABCD4, MAP3K20-AS1, SDCCAG8, KCNB1, PROCA1, CASP16P, TTR, MIR30C1, TROAP, CD79B, PLA2G3, DPP3, EEF1G, CCDC150, HSD3B7, PRMT2IP, MAPK8IP1, SCN3B, HRK, PPFIA4, POP5, PAX7, DENND2D, SLX4, ERF,
TOB2, CCNJ, MYLK, RALBP1, NNAT, TP53AIP1, PLEKHH1, HNRNPUL2-BSCL2, CTSW, MIR154, DENND6B, CCDC77, UBE2E1, PPP1R1C, SNUPN, RPS6KA5, PARP3, UNC45B, TMEM258, RAPGEFL1, MIR328, CNOT9, BIN1, NCAM2, SLC4A8,
PGP, CYLD, SOCS2, SNORD37, PSKH1, TRA2B, KIAA1217, RRP8, DIAPH3, AOC3, SARS2, MRPL24, SEZ6L, RBKS, PRSS53, MIR142, ARFIP2, SPECC1, NPR1, PRKAG1, PLB1, CSAD, GPD1L, PPP1R1B, ACE,
MYH9, BCL7C, SPAG5, RBM15, CHAD, FAM234B, CDC123, MAG, NUDT9P1, HPCAL1, CAMK2N2, EGFLAM, DUSP18, ERCC3, NPFFR1, AHDC1, FST, ACAD8, PSME3, PPM1B, SH3PXD2A, GEMIN2, HK1, USF1, SNORD42B,
ACOXL, LINC00486, MYO7A, ZNF436-AS1, DALRD3, TSACC, CDK5RAP1, DNTTIP1, LORICRIN, TIPE2, TTC28-AS1, KCNJ6, SF1, SCN10A, DDX41, DNAH2, USP37, WDR54, ELAPOR1, LXN, ITM2C, CSF1R, CDKN2AIP, NKG7, PDILT,
NXPH3, DLGAP4, MIR4518, SLMAP, MASTL, XXYLT1, ARL4D, EDC4, ARTN, UNC80, UVRAG, BATF, CAMK2G, CTF1, LIPG, OGA, SLC25A45, CHRDL2, RIIAD1, SH2D4B, TOX4, MCAM, ZBTB20, TM9SF1, SCARNA21,
ACBD4, SAA3P, DYNLT4, FNDC7, PKP4, TMT1B, HTR3B, SP2, SYT17, CARMIL3, SGSM2, ADO, DNMT3B, CALM3, RSAD1, ZBTB17, SYNPR, MIR324, FABP1, ACSS3, LINC00698, DCTN5, MANEAL, PDZRN4, PCNX3,
AMOTL2, TMEM45A, CITED4, PI4K2A, TTC21A, NR2F2, MAP1A, TTC27, TMEM88
